# lipid droplet formation

Organism: Schizosaccharomyces pombe
Source: Gene Ontology annotations
Aspect: biological process
Evidence codes: IBA biological aspect of ancestor; IEA electronic annotation; IGI genetic interaction; IMP mutant phenotype; ISO sequence orthology; ISS sequence or structural similarity

A process that results in the assembly, arrangement of constituent parts of a lipid droplet.

Genes annotated directly (8):
- are1 (acyl-coA-sterol acyltransferase Are1): involved in, IMP PMID:26990381
- are2 (acyl-coA-sterol acyltransferase Are2): involved in, IMP PMID:26990381
- bbl1 (phosphatidate cytidylyltransferase): involved in, IBA
- dga1 (diacylglycerol O-acyltransferase Dga1): involved in, IMP PMID:26990381; IGI with plh1 PMID:28011631
- fit1 (CoA pyrophosphatase (FIT) family lipid storage protein): involved in, ISS; IBA; IEA
- plh1 (phospholipid--diacylglycerol acyltransferase Plh1): involved in, IMP PMID:26990381; IGI with dga1 PMID:28011631
- psd2 (phosphatidylserine decarboxylase Psd2): involved in, IMP PMID:34818062
- sei1 (seipin): involved in, ISO; IEA

Identifier: GO:0140042
Synonyms: adiposome formation; lipid body formation; lipid particle formation
Parent terms: is a lipid droplet organization; is a membraneless organelle assembly; part of lipid storage
